Hartnup disease
Mus musculus, Rat Genome Database disease ontology annotations

An amino acid metabolic disorder that is caused by abnormalities of the renal tubules and is characterized especially by aminoaciduria involving only monocarboxylic monoamines, a dry red scaly rash, and episodic muscular incoordination due to the effects of the disease on the cerebellum.

Identifier: DOID:1060
Synonyms: aminoaciduria, Hartnup type; deficiency of tryptophan oxygenase; Hartnup disorder; HND; neutral 1 amino acid transport defect; neutral amino acids transport disorder
Parent terms: is a Renal Aminoacidurias; is a Metabolic Brain Diseases, Inborn; is a Amino Acid Transport Disorders, Inborn; is a amino acid metabolic disorder
Evidence codes: IAGP association of genotype and phenotype; ISO sequence orthology

Genes annotated directly (1):
- Slc6a19 (solute carrier family 6 (neurotransmitter transporter), member 19): IAGP from MouseDO; ISO from CTD; ISO from OMIM; 1 more
